Phenotype: ATP biosynthetic process
Species: Danio rerio
Database: ZFIN single-gene phenotypes, by affected structure or process
Description: The chemical reactions and pathways resulting in the formation of ATP, adenosine 5'-triphosphate, a universally important coenzyme and enzyme regulator.
Identifier: GO:0006754
Synonyms: ATP anabolism; ATP biosynthesis; ATP formation; ATP synthesis
Parent terms: is a nucleoside triphosphate biosynthetic process; is a purine ribonucleotide biosynthetic process; is a purine ribonucleoside triphosphate biosynthetic process; is a ATP metabolic process
Aspect: biological process

Genes whose perturbation gives this phenotype (6):
- mrpl24 (mitochondrial ribosomal protein L24): (process quality) AB + MO2-mrpl24 ZDB-PUB-200429-17
- smn1 (survival of motor neuron 1, telomeric): (decreased efficacy) WT + MO1-smn1 ZDB-PUB-170421-4
- fabp3 (fatty acid binding protein 3, muscle and heart): (decreased process quality) WT + MO1-fabp3 ZDB-PUB-130722-4
- prdx3 (peroxiredoxin 3): (decreased process quality) AB + CRISPR5-prdx3 ZDB-PUB-240606-5
- sigmar1 (sigma receptor chaperone 1): (decreased process quality) sigmar1<f19/f19> ZDB-PUB-211025-40
- dlst (dihydrolipoamide S-succinyltransferase): (disrupted) dlst<t21498/t21498> ZDB-PUB-150224-21
